Organism: Xenopus tropicalis
Source: Gene Ontology annotations
Aspect: molecular function
Evidence codes: IBA biological aspect of ancestor; IEA electronic annotation

Genes annotated directly (1):
- slc5a11 (solute carrier family 5 (sodium/inositol cotransporter), member 11): enables, IEA; IBA

Further genes annotated to more specific terms (1):
- slc2a13 (solute carrier family 2 member 13)

GO term: myo-inositol transmembrane transporter activity
Enables the transfer of myo-inositol from one side of a membrane to the other. Myo-inositol is 1,2,3,4,5/4,6-cyclohexanehexol, a growth factor for animals and microorganisms.
Identifier: GO:0005365
Synonyms: vitamin Bh transporter activity
Parent terms: is a polyol transmembrane transporter activity
Child terms with annotated genes: myo-inositol:proton symporter activity (1)
